Organism: Homo sapiens
Source: Orphanet rare diseases and associated genes

Associated genes (1):
- APC (APC regulator of Wnt signaling pathway): disease-causing germline mutation(s), PMID:31070935

Disease: Familial adenomatous polyposis
A rare intestinal polyposis syndrome characterized by the development of up to hundreds to thousands of adenomas in the large bowel. It is a multi-system disorder with important extracolonic manifestations.
Identifier: ORPHA:733
Parent terms: is a Intestinal polyposis syndrome; is a Genetic digestive tract tumor; is a Rare disorder with non-progressive generalized retinal disorder as a major feature; is a Genetic intestinal polyposis
